Organism: Sus scrofa
Source: Gene Ontology annotations
Aspect: cellular component
Evidence codes: IEA electronic annotation

Genes annotated directly (1):
- SLC43A1 (solute carrier family 43 member 1): located in, IEA

GO term: podocyte foot
A cell projection of a podocyte (glomerular visceral epithelial cell) forming a foot-like structure projecting from a podocyte primary projection, that wraps around capillaries of a renal glomerulus. Adjacent feet (pedicels) interdigitate, leaving thin filtration slits between them, which are covered by slit diaphragms.
Identifier: GO:0098846
Synonyms: pedicel; podocyte foot process; secondary podocyte projection
Parent terms: is a plasma membrane bounded cell projection
